Disease: Preeclamptic Toxemia
Species: Homo sapiens
Database: Rat Genome Database disease ontology annotations
Identifier: DOID:9005721
Synonyms: EPH Toxemia; EPH Toxemias; pre-eclamptic toxaemia; Pregnancy Toxemia; Pregnancy Toxemias; toxaemia of pregnancy
Parent terms: is a pre-eclampsia
Evidence codes: IAGP association of genotype and phenotype; IDA direct assay; IEP expression pattern

Genes annotated directly (5):
- ASXL3 (ASXL transcriptional regulator 3): IAGP from ClinVar
- EEF1A2 (eukaryotic translation elongation factor 1 alpha 2): IAGP from ClinVar PMID:28492532
- HFE (homeostatic iron regulator): IAGP from ClinVar PMID:25741868
- PECAM1 (platelet and endothelial cell adhesion molecule 1): IDA PMID:22534418
- REN (renin): IEP PMID:683663
